TCEB1
Homo sapiens, Enrichr library BioPlex 2017

Set type: proteins that physically interact with the named protein or belong to its complex
Resource: http://bioplex.hms.harvard.edu/

Genes (11):
ASB9 SOCS6 CUL5 ASB6 RAB40B ASB3 RAB40AL VHL KLHDC3 RAB40A KLHDC2
